# P-type calcium transporter activity involved in regulation of presynaptic cytosolic calcium ion concentration

Organism: Homo sapiens
Source: Gene Ontology annotations
Aspect: molecular function
Evidence codes: IDA direct assay; IMP mutant phenotype; NAS non-traceable author statement

A calcium-transporting P-type ATPase activity involved in regulation of presynaptic cytosolic calcium ion concentration.

Genes annotated directly (1):
- ATP2B3 (ATPase plasma membrane Ca2+ transporting 3): enables, IDA (occurs in glutamatergic synapse; occurs in brain) PMID:18029012; IDA (occurs in GABA-ergic synapse; occurs in brain) PMID:18029012; IMP (occurs in glutamatergic synapse; occurs in brain) PMID:18029012; IMP (occurs in GABA-ergic synapse; occurs in brain) PMID:18029012; 2 more

Identifier: GO:1905056
Synonyms: ATP phosphohydrolase (Ca2+-transporting) involved in regulation of presynaptic cytosolic calcium ion concentration; ATPase-coupled calcium ion transmembrane transporter activity involved in regulation of presynaptic cytosolic calcium levels; Ca(2+)-transporting ATPase activity involved in regulation of presynaptic cytosolic calcium ion concentration; Ca2+-pumping ATPase activity involved in regulation of presynaptic cytosolic calcium ion concentration; Ca2+-transporting ATPase activity involved in regulation of presynaptic cytosolic calcium ion concentration; calcium transporting ATPase activity involved in regulation of presynaptic cytosolic calcium ion concentration
Parent terms: is a P-type calcium transporter activity
